Organism: Homo sapiens
Source: Human Phenotype Ontology gene annotations

Genes with this phenotype in their diseases (7):
- SYK (spleen associated tyrosine kinase): immunodeficiency 82 with systemic inflammation (OMIM:619381, 1/6)
- IL17RA (interleukin 17 receptor A): immunodeficiency 51 (OMIM:613953, 9/21)
- IRF1 (interferon regulatory factor 1): immunodeficiency 117 (OMIM:620668, 1/2)
- STING1 (stimulator of interferon response cGAMP interactor 1): STING-associated vasculopathy with onset in infancy (OMIM:615934, 6/6)
- SPINK5 (serine peptidase inhibitor Kazal type 5): Netherton syndrome (OMIM:256500, 1/1)
- IKBKG (inhibitor of nuclear factor kappa B kinase regulatory subunit gamma): Incontinentia pigmenti (ORPHA:464, very frequent)
- OTULIN (OTU deubiquitinase with linear linkage specificity): autoinflammation, panniculitis, and dermatosis syndrome, autosomal dominant (OMIM:621030, 1/1)

Phenotype: Pustular rash
A rash composed of pustular lesions. A pustule is defined as a vesicle or bulla containing purulent material. It varies in size and may occur at different levels within the epidermis: subcorneal, intraepidermal, or basement membrane zones. The pustules may or may not be sterile and are normally filled with neutrophils.
Identifier: HP:0033605
Parent terms: is a Skin rash
